Organism: Homo sapiens
Source: Harmonizome dataset TargetScan Predicted Nonconserved microRNA Targets
Set type: microRNA
Association: target gene-microRNA associations predicted using nonconserved miRNA seed sequences
Measurement: association by computational motif search

Genes (167):
MAGEA2B, DCLK3, IL36G, ZNF823, MS4A7, FOXR2, MOCS3, GMPR2, GPX7, MAGEA2, EVI2B, L3MBTL4, CNOT6, ZNF57, C18ORF21, MAGEA1, ZNF799, MAGEA12, ZNF443, SRGN, BCCIP, SLC31A2, RCN1, IPO5, TMBIM4,
CRIPTO, STK4, ABRA, C6orf132, VCAM1, UQCR10, DHTKD1, TRIM5, CLSTN2, NUCKS1, ZNF695, BORA, ATXN7L1, CDC42SE1, RIOK2, DIO1, AGBL2, TNIP3, RPL23A, ZNF22-AS1, FBXO22, SCEL, FUNDC2, PPAT, ALG10B,
GIMAP1, POLR3D, ZNF257, DCAF4L2, SMDT1, HYPK, ZNF714, PANX2, NCR3LG1, RCCD1, IPO7, FKRP, DCP2, ZNF442, ALG2, EPB41L4A, CEP76, DET1, MCTS1, RPL22L1, XAF1, HGF, LYSMD1, GPATCH3, SYT16,
COL24A1, ARHGEF39, RABEPK, TVP23A, CCDC89, B4GALT4, C12orf56, ABCB5, LSM6, OR7A5, ZNF540, SP3, MAGEA9, SELP, TBC1D30, LIMK2, ARHGEF38, EPB41L4B, ATG12, FAM180B, RAB25, MAGEA9B, GRIP2, L3HYPDH, CASKIN1,
OR56A1, PLEKHM3, TUFM, GZMB, STEAP2, DRC8, ETNPPL, DDX60L, TVP23C, NSD3, MTMR2, SVIP, MTFR1, USO1, EIF1AX, POLQ, PURG, TBC1D23, ZNF554, AASDHPPT, TM9SF1, NAA80, ZNF773, GOLGA6C, LINC01588,
TMC7, IFNLR1, KLHL15, FEN1, THAP2, RAB40B, NIPSNAP3B, DEFB1, LINC02693, SUSD2, TMEM35B, GOLGA6L10, MFSD8, PGK1, SYNPO2L, CCDC68, PRR23A, GIMAP6, LINC01205, SCNM1, TNFAIP8L2-SCNM1, TBCD, ZNF280B, VEPH1, C9orf40,
SNX5, TOMM40L, ZNF543, TRAF5, ARHGEF28, MTTP, MSR1, NR3C1, PLCXD1, ZDHHC15, ATP6V1D, ADAMTS3, C2CD4A, C21orf91, CRACD, HTR3E, TMEM35A

Gene list: hsa-miR-202
microRNA 202. microRNAs (miRNAs) are short (20-24 nt) non-coding RNAs that are involved in post-transcriptional regulation of gene expression in multicellular organisms by affecting both the stability and translation of mRNAs. miRNAs are transcribed by RNA polymerase II as part of capped and polyadenylated primary transcripts (pri-miRNAs) that can be either protein-coding or non-coding. The primary transcript is cleaved by the Drosha ribonuclease III enzyme to produce an approximately 70-nt stem-loop precursor miRNA (pre-miRNA), which is further cleaved by the cytoplasmic Dicer ribonuclease to generate the mature miRNA and antisense miRNA star (miRNA*) products. The mature miRNA is incorporated into a RNA-induced silencing complex (RISC), which recognizes target mRNAs through imperfect base pairing with the miRNA and most commonly results in translational inhibition or destabilization of the target mRNA. The RefSeq represents the predicted microRNA stem-loop. [provided by RefSeq, Sep 2009] (NCBI Entrez Gene Database, 574448)
Link: http://www.targetscan.org/cgi-bin/targetscan/vert_70/targetscan.cgi?mirg=hsa-miR-202
